Gene set: ZDHHC17
Species: Homo sapiens
Database: Enrichr library BioPlex 2017
Set type: proteins that physically interact with the named protein or belong to its complex
Resource: http://bioplex.hms.harvard.edu/

Genes (17):
AMIGO3, AOPEP, BSCL2, C3AR1, DHX57, FAM135B, FAM8A1, FUT3, IPPK, LPAR1, NRG1, NRSN2, PLSCR4, SLC39A8, SPRY2, SRPRA, TNFRSF19
